Transcription factor: TLX1 (T cell leukemia homeobox 1)
Species: Homo sapiens
Database: ChEA3, GTEx co-expression library
Content: the 300 genes whose expression follows the factor's most closely across GTEx samples

Co-expressed genes (299):
TLX1NB, LINC02138, STAB2, GDPD2, EXOC3L1, CCM2L, OR5AK2, ACKR5, LINC02461, SPIC, LINC01470, CXCL13, CD5L, C1QA, CALHM6, C1QB, STAB1, FGD2, GDPD5, FHOD1, C1QC, P2RY6, LINC02260, VCAM1, NOX5,
CXCL6, ITGAD, HMOX1, CSF1R, MS4A7, TRAPPC3L, NOS3, CABP4, CD72, KAZALD1, DNASE1L3, ABCA9-AS1, NPY1R, CD163L1, NIBAN3, SLC9A5, MPEG1, HYAL2, LILRB5, CCL24, SCN11A, LINC01537, MTHFD2P1, P2RX5, FCRL2,
CNR2, LRTM1, CD19, SIGLEC12, TMC8, CD79B, TMEM26, FES, GSDMD, LINC01781, CD4, BANK1, OR9G4, HLA-DOB, CR2, PDE2A, PITPNM3, NR5A1, PDLIM2, PARP15, NTN4, LILRB1, DLL1, ARHGAP4, FCRL1,
IL10RA, GRK2, KAZN, ARHGEF1, CD1C, HLA-F, FCRL3, LINC00926, EMID1, CD22, BTN3A1, FLI1, PSTPIP2, PLEKHO2, CXCL1, PLCB2, IRF8, LIPA, TMC6, SPATA13, CRIPTO, CD8A, PSMB8-AS1, RENBP, P3H2,
HYAL1, ATG16L2, CETP, UNC93B1, NLRC5, FAM9C, DENND4B, OR2AJ1, DOCK8, LINC01684, PARVG, MZB1, SNX8, CD180, AP2A2, NLRC3, LTB, PRAMENP, NKX2-3, PTGER1, MANCR, SEMA3D, BTN3A2, RGL2, AIF1,
BTN3A3, LINC02422, LILRA4, ADA2, CPLX3, PTPN18, GPR142, NAPSB, CARD8, PRR5L, MS4A1, PEAK1, FCGR3A, LINC00582, TAPBP, RAG1, ADGRE4P, FCMR, FCRL5, SP140L, IL18BP, ATP2A3, UCP2, ABI3, MS4A6A,
RNF44, IL34, LINC01475, CERKL, INSR, MAFB, SIPA1, CDCP2, INPP5D, FAM153A, CD1D, SHANK3, EPHA8, SCARF1, TSPEAR-AS1, RASGRP2, C1RL-AS1, IGLL5, GSAP, CD79A, FAM43A, GIMAP1, HOMER3, ENGASE, PTPRCAP,
CASP10, ANKDD1A, BLK, CCR6, USF1, TTC24, SAILR, CD84, TXNDC5, C8orf58, IRF9, MFNG, GIMAP7, WDR86-AS1, CD74, CEPT1, PIM2, HCP5, PCDH12, AIF1L, GAB3, TMEM156, UBA7, RABEP2, MYO9B,
ATP13A1, TAF1C, PRR5, SIGLEC10, CYBA, MAN2B1, TYK2, CD27, TNFRSF14, LINC00494, VAV3-AS1, RNF213, PTPN6, VPREB3, ARHGEF18, CD37, GIMAP6, HLA-DMB, LINC02405, ALDH16A1, CARD11, GVINP1, ZKSCAN4, RASAL3, HLA-DPB1,
IKBKB, CD52, APLNR, FCGRT, CPVL, TOR3A, CORO7, PLK2, TPP1, TRIM22, CD200R1, SH2B3, CMKLR1, PLA2G2D, NOL9, IL24, TM4SF18, ZNF589, MAP4K1, CSK, DENND1C, AKNA, NECAP2, SF3B1, LINC01442,
HCLS1, ADPGK, FAAP100, IKZF1, TRIM14, NDST2, CHRM4, SEL1L3, PARP10, ORMDL1, ROBO4, SP140, MARCHF1, ITGAL, PKD2L1, RHOH, HMG20A, CASP16P, RNASET2, SH3BP2, MCOLN1, SLFN13, SAMD9L, TNFRSF13C, LY86,
PLEKHG1, LINC00996, MYO15B, BATF2, CARD9, CIITA, BTN2A1, JAK3, GRAP, SASH3, APOBEC3D, LDLRAP1, PLA2G7, TMEM259, POU2F2, HNRNPH1, DENND2D, LINC01215, PCDH17, LINC02356, UNC13D, CXCR5, GIT2, TRAF3IP3
